Organism: Homo sapiens
Source: miEAA, GO Annotations indirect mature

microRNAs (968):
hsa-let-7a-5p, hsa-let-7b-5p, hsa-let-7c-3p, hsa-let-7c-5p, hsa-let-7d-5p, hsa-let-7e-5p, hsa-let-7f-5p, hsa-let-7g-5p, hsa-let-7i-5p, hsa-miR-1-3p, hsa-miR-101-3p, hsa-miR-101-5p, hsa-miR-103a-3p, hsa-miR-106a-5p, hsa-miR-106b-3p, hsa-miR-106b-5p, hsa-miR-107, hsa-miR-10a-5p, hsa-miR-10b-5p, hsa-miR-1178-3p, hsa-miR-1178-5p, hsa-miR-1179, hsa-miR-1180-3p, hsa-miR-1185-1-3p, hsa-miR-1185-2-3p,
hsa-miR-1185-5p, hsa-miR-1202, hsa-miR-1205, hsa-miR-1207-5p, hsa-miR-122-3p, hsa-miR-122-5p, hsa-miR-1226-3p, hsa-miR-1227-3p, hsa-miR-1228-3p, hsa-miR-1229-3p, hsa-miR-1233-5p, hsa-miR-124-3p, hsa-miR-124-5p, hsa-miR-1245a, hsa-miR-1249-5p, hsa-miR-1250-3p, hsa-miR-1252-3p, hsa-miR-1255a, hsa-miR-1255b-5p, hsa-miR-1257, hsa-miR-125a-3p, hsa-miR-125a-5p, hsa-miR-126-3p, hsa-miR-1264, hsa-miR-1267,
hsa-miR-127-3p, hsa-miR-127-5p, hsa-miR-1273h-3p, hsa-miR-1276, hsa-miR-128-3p, hsa-miR-1286, hsa-miR-1287-5p, hsa-miR-1288-3p, hsa-miR-1290, hsa-miR-1293, hsa-miR-1295b-5p, hsa-miR-1297, hsa-miR-1298-5p, hsa-miR-1301-3p, hsa-miR-1302, hsa-miR-1303, hsa-miR-1306-5p, hsa-miR-1307-3p, hsa-miR-130a-5p, hsa-miR-130b-5p, hsa-miR-1321, hsa-miR-133a-3p, hsa-miR-133b, hsa-miR-1343-3p, hsa-miR-1343-5p,
hsa-miR-136-3p, hsa-miR-136-5p, hsa-miR-137-3p, hsa-miR-138-1-3p, hsa-miR-139-5p, hsa-miR-140-3p, hsa-miR-140-5p, hsa-miR-141-5p, hsa-miR-142-3p, hsa-miR-142-5p, hsa-miR-143-3p, hsa-miR-144-3p, hsa-miR-145-3p, hsa-miR-145-5p, hsa-miR-146a-5p, hsa-miR-146b-3p, hsa-miR-146b-5p, hsa-miR-1470, hsa-miR-147a, hsa-miR-148a-5p, hsa-miR-148b-5p, hsa-miR-149-3p, hsa-miR-149-5p, hsa-miR-150-5p, hsa-miR-152-5p,
hsa-miR-153-3p, hsa-miR-153-5p, hsa-miR-154-5p, hsa-miR-155-3p, hsa-miR-155-5p, hsa-miR-15a-5p, hsa-miR-15b-5p, hsa-miR-16-1-3p, hsa-miR-16-5p, hsa-miR-17-3p, hsa-miR-17-5p, hsa-miR-181a-3p, hsa-miR-181c-3p, hsa-miR-182-3p, hsa-miR-1827, hsa-miR-183-3p, hsa-miR-183-5p, hsa-miR-184, hsa-miR-185-5p, hsa-miR-186-3p, hsa-miR-186-5p, hsa-miR-18a-5p, hsa-miR-18b-5p, hsa-miR-1908-5p, hsa-miR-1909-3p,
hsa-miR-1909-5p, hsa-miR-190a-5p, hsa-miR-1910-3p, hsa-miR-1911-3p, hsa-miR-1912-3p, hsa-miR-1914-3p, hsa-miR-1915-3p, hsa-miR-192-5p, hsa-miR-193a-5p, hsa-miR-193b-3p, hsa-miR-194-5p, hsa-miR-195-5p, hsa-miR-196a-5p, hsa-miR-197-3p, hsa-miR-197-5p, hsa-miR-1972, hsa-miR-1976, hsa-miR-19b-3p, hsa-miR-200c-3p, hsa-miR-200c-5p, hsa-miR-202-3p, hsa-miR-202-5p, hsa-miR-203b-3p, hsa-miR-204-5p, hsa-miR-205-5p,
hsa-miR-206, hsa-miR-20a-5p, hsa-miR-20b-5p, hsa-miR-21-5p, hsa-miR-211-5p, hsa-miR-2110, hsa-miR-2115-3p, hsa-miR-2116-3p, hsa-miR-214-3p, hsa-miR-215-5p, hsa-miR-216a-5p, hsa-miR-216b-3p, hsa-miR-216b-5p, hsa-miR-218-5p, hsa-miR-22-3p, hsa-miR-221-3p, hsa-miR-222-3p, hsa-miR-223-3p, hsa-miR-223-5p, hsa-miR-224-5p, hsa-miR-2278, hsa-miR-2355-3p, hsa-miR-2355-5p, hsa-miR-2392, hsa-miR-23a-3p,
hsa-miR-23a-5p, hsa-miR-23b-3p, hsa-miR-23b-5p, hsa-miR-23c, hsa-miR-24-1-5p, hsa-miR-24-2-5p, hsa-miR-24-3p, hsa-miR-2467-3p, hsa-miR-2467-5p, hsa-miR-25-3p, hsa-miR-25-5p, hsa-miR-26a-5p, hsa-miR-26b-5p, hsa-miR-27b-3p, hsa-miR-28-5p, hsa-miR-2861, hsa-miR-296-3p, hsa-miR-297, hsa-miR-299-5p, hsa-miR-29a-3p, hsa-miR-29b-1-5p, hsa-miR-29b-2-5p, hsa-miR-29b-3p, hsa-miR-29c-3p, hsa-miR-300,
hsa-miR-302a-3p, hsa-miR-302b-3p, hsa-miR-302c-3p, hsa-miR-302d-3p, hsa-miR-302e, hsa-miR-302f, hsa-miR-3074-3p, hsa-miR-30a-5p, hsa-miR-30b-5p, hsa-miR-30c-5p, hsa-miR-30d-5p, hsa-miR-30e-5p, hsa-miR-3119, hsa-miR-3123, hsa-miR-3124-3p, hsa-miR-3126-5p, hsa-miR-3127-5p, hsa-miR-3129-3p, hsa-miR-3132, hsa-miR-3133, hsa-miR-3135b, hsa-miR-3145-3p, hsa-miR-3145-5p, hsa-miR-3148, hsa-miR-3150a-3p,
hsa-miR-3150b-3p, hsa-miR-3152-3p, hsa-miR-3154, hsa-miR-3160-3p, hsa-miR-3161, hsa-miR-3162-3p, hsa-miR-3163, hsa-miR-3166, hsa-miR-3167, hsa-miR-3169, hsa-miR-3170, hsa-miR-3173-3p, hsa-miR-3174, hsa-miR-3175, hsa-miR-3180, hsa-miR-3180-3p, hsa-miR-3183, hsa-miR-3186-5p, hsa-miR-3187-3p, hsa-miR-3188, hsa-miR-3190-5p, hsa-miR-3194-5p, hsa-miR-3196, hsa-miR-3199, hsa-miR-32-3p,
hsa-miR-32-5p, hsa-miR-3202, hsa-miR-320a-3p, hsa-miR-324-3p, hsa-miR-326, hsa-miR-328-3p, hsa-miR-328-5p, hsa-miR-329-3p, hsa-miR-331-3p, hsa-miR-335-5p, hsa-miR-337-3p, hsa-miR-338-5p, hsa-miR-339-5p, hsa-miR-33a-5p, hsa-miR-33b-5p, hsa-miR-340-5p, hsa-miR-342-3p, hsa-miR-342-5p, hsa-miR-34a-5p, hsa-miR-34b-3p, hsa-miR-3529-5p, hsa-miR-3605-5p, hsa-miR-3606-3p, hsa-miR-3609, hsa-miR-361-3p,
hsa-miR-361-5p, hsa-miR-3611, hsa-miR-3612, hsa-miR-3614-3p, hsa-miR-3614-5p, hsa-miR-3616-5p, hsa-miR-3617-5p, hsa-miR-3619-5p, hsa-miR-362-3p, hsa-miR-3622b-5p, hsa-miR-363-3p, hsa-miR-363-5p, hsa-miR-3646, hsa-miR-3648, hsa-miR-3650, hsa-miR-3658, hsa-miR-365a-3p, hsa-miR-365a-5p, hsa-miR-365b-3p, hsa-miR-365b-5p, hsa-miR-3660, hsa-miR-3662, hsa-miR-3663-3p, hsa-miR-3663-5p, hsa-miR-3665,
hsa-miR-3667-3p, hsa-miR-3668, hsa-miR-367-3p, hsa-miR-3674, hsa-miR-3677-5p, hsa-miR-3679-3p, hsa-miR-3679-5p, hsa-miR-3681-5p, hsa-miR-3685, hsa-miR-3686, hsa-miR-369-3p, hsa-miR-3691-3p, hsa-miR-3691-5p, hsa-miR-3692-3p, hsa-miR-3692-5p, hsa-miR-371b-3p, hsa-miR-371b-5p, hsa-miR-372-3p, hsa-miR-373-3p, hsa-miR-373-5p, hsa-miR-374a-3p, hsa-miR-374a-5p, hsa-miR-374b-3p, hsa-miR-374b-5p, hsa-miR-374c-5p,
hsa-miR-375-3p, hsa-miR-376a-3p, hsa-miR-376a-5p, hsa-miR-376b-5p, hsa-miR-376c-5p, hsa-miR-377-3p, hsa-miR-377-5p, hsa-miR-378a-5p, hsa-miR-378j, hsa-miR-379-5p, hsa-miR-381-3p, hsa-miR-382-3p, hsa-miR-382-5p, hsa-miR-383-5p, hsa-miR-384, hsa-miR-3911, hsa-miR-3917, hsa-miR-3918, hsa-miR-3925-5p, hsa-miR-3926, hsa-miR-3927-3p, hsa-miR-3928-5p, hsa-miR-3929, hsa-miR-3934-3p, hsa-miR-3934-5p,
hsa-miR-3936, hsa-miR-3941, hsa-miR-3942-5p, hsa-miR-3944-5p, hsa-miR-3972, hsa-miR-3975, hsa-miR-3977, hsa-miR-412-3p, hsa-miR-423-5p, hsa-miR-424-5p, hsa-miR-425-3p, hsa-miR-4251, hsa-miR-4253, hsa-miR-4257, hsa-miR-4260, hsa-miR-4271, hsa-miR-4279, hsa-miR-4280, hsa-miR-4282, hsa-miR-4287, hsa-miR-4290, hsa-miR-4293, hsa-miR-4294, hsa-miR-4297, hsa-miR-4298,
hsa-miR-4306, hsa-miR-4307, hsa-miR-4310, hsa-miR-4311, hsa-miR-4316, hsa-miR-4317, hsa-miR-4324, hsa-miR-4325, hsa-miR-4329, hsa-miR-4330, hsa-miR-4418, hsa-miR-4421, hsa-miR-4422, hsa-miR-4428, hsa-miR-4432, hsa-miR-4433b-5p, hsa-miR-4434, hsa-miR-4435, hsa-miR-4436a, hsa-miR-4436b-3p, hsa-miR-4438, hsa-miR-4446-5p, hsa-miR-4451, hsa-miR-4455, hsa-miR-4458,
hsa-miR-4465, hsa-miR-4466, hsa-miR-4473, hsa-miR-4477b, hsa-miR-4478, hsa-miR-448, hsa-miR-4483, hsa-miR-4487, hsa-miR-4489, hsa-miR-4496, hsa-miR-4497, hsa-miR-449b-3p, hsa-miR-4500, hsa-miR-4501, hsa-miR-4509, hsa-miR-450a-2-3p, hsa-miR-450b-5p, hsa-miR-4510, hsa-miR-4512, hsa-miR-4514, hsa-miR-4515, hsa-miR-4516, hsa-miR-451a, hsa-miR-4520-2-3p, hsa-miR-4520-3p,
hsa-miR-4524a-5p, hsa-miR-4524b-3p, hsa-miR-4524b-5p, hsa-miR-4526, hsa-miR-4527, hsa-miR-4533, hsa-miR-4535, hsa-miR-4537, hsa-miR-455-3p, hsa-miR-4632-3p, hsa-miR-4632-5p, hsa-miR-4635, hsa-miR-4639-3p, hsa-miR-4644, hsa-miR-4645-3p, hsa-miR-4646-3p, hsa-miR-4648, hsa-miR-4649-3p, hsa-miR-4651, hsa-miR-4659a-3p, hsa-miR-4659b-3p, hsa-miR-4661-5p, hsa-miR-4662a-5p, hsa-miR-4664-5p, hsa-miR-4666a-3p,
hsa-miR-4667-3p, hsa-miR-4668-5p, hsa-miR-4671-3p, hsa-miR-4676-5p, hsa-miR-4677-3p, hsa-miR-4679, hsa-miR-4680-5p, hsa-miR-4684-3p, hsa-miR-4684-5p, hsa-miR-4685-3p, hsa-miR-4685-5p, hsa-miR-4687-5p, hsa-miR-4688, hsa-miR-4690-3p, hsa-miR-4690-5p, hsa-miR-4691-5p, hsa-miR-4692, hsa-miR-4694-5p, hsa-miR-4695-5p, hsa-miR-4696, hsa-miR-4698, hsa-miR-4699-3p, hsa-miR-4701-5p, hsa-miR-4703-3p, hsa-miR-4703-5p,
hsa-miR-4706, hsa-miR-4709-5p, hsa-miR-4710, hsa-miR-4713-5p, hsa-miR-4714-5p, hsa-miR-4716-5p, hsa-miR-4717-3p, hsa-miR-4717-5p, hsa-miR-4719, hsa-miR-4720-3p, hsa-miR-4722-3p, hsa-miR-4722-5p, hsa-miR-4723-3p, hsa-miR-4724-3p, hsa-miR-4724-5p, hsa-miR-4725-3p, hsa-miR-4728-5p, hsa-miR-4730, hsa-miR-4731-3p, hsa-miR-4733-5p, hsa-miR-4735-3p, hsa-miR-4736, hsa-miR-4739, hsa-miR-4740-3p, hsa-miR-4740-5p,
hsa-miR-4742-3p, hsa-miR-4744, hsa-miR-4747-5p, hsa-miR-4749-5p, hsa-miR-4752, hsa-miR-4753-3p, hsa-miR-4755-3p, hsa-miR-4755-5p, hsa-miR-4756-5p, hsa-miR-4758-3p, hsa-miR-4760-3p, hsa-miR-4760-5p, hsa-miR-4761-3p, hsa-miR-4762-3p, hsa-miR-4763-3p, hsa-miR-4766-5p, hsa-miR-4768-3p, hsa-miR-4768-5p, hsa-miR-4771, hsa-miR-4773, hsa-miR-4775, hsa-miR-4776-3p, hsa-miR-4778-3p, hsa-miR-4779, hsa-miR-4781-3p,
hsa-miR-4784, hsa-miR-4786-3p, hsa-miR-4790-5p, hsa-miR-4793-5p, hsa-miR-4795-5p, hsa-miR-4796-3p, hsa-miR-4800-5p, hsa-miR-4801, hsa-miR-483-3p, hsa-miR-484, hsa-miR-485-5p, hsa-miR-488-3p, hsa-miR-488-5p, hsa-miR-490-3p, hsa-miR-491-3p, hsa-miR-492, hsa-miR-493-3p, hsa-miR-495-3p, hsa-miR-495-5p, hsa-miR-496, hsa-miR-497-5p, hsa-miR-4999-5p, hsa-miR-5000-3p, hsa-miR-5002-3p, hsa-miR-5003-5p,
hsa-miR-5006-3p, hsa-miR-5006-5p, hsa-miR-500a-5p, hsa-miR-501-5p, hsa-miR-502-5p, hsa-miR-503-5p, hsa-miR-504-5p, hsa-miR-5047, hsa-miR-505-5p, hsa-miR-506-3p, hsa-miR-506-5p, hsa-miR-5087, hsa-miR-5088-3p, hsa-miR-5089-3p, hsa-miR-509-3-5p, hsa-miR-509-5p, hsa-miR-5090, hsa-miR-511-3p, hsa-miR-512-3p, hsa-miR-513a-3p, hsa-miR-513c-3p, hsa-miR-515-5p, hsa-miR-517-5p, hsa-miR-5188, hsa-miR-518a-5p,
hsa-miR-518d-5p, hsa-miR-518e-5p, hsa-miR-518f-5p, hsa-miR-5194, hsa-miR-5195-3p, hsa-miR-5195-5p, hsa-miR-5196-3p, hsa-miR-5196-5p, hsa-miR-519a-3p, hsa-miR-519a-5p, hsa-miR-519b-3p, hsa-miR-519b-5p, hsa-miR-519c-3p, hsa-miR-519c-5p, hsa-miR-519d-3p, hsa-miR-519d-5p, hsa-miR-519e-5p, hsa-miR-520a-3p, hsa-miR-520b-3p, hsa-miR-520c-3p, hsa-miR-520c-5p, hsa-miR-520d-3p, hsa-miR-520d-5p, hsa-miR-520e-3p, hsa-miR-520f-3p,
hsa-miR-520g-3p, hsa-miR-520g-5p, hsa-miR-520h, hsa-miR-522-5p, hsa-miR-523-5p, hsa-miR-524-5p, hsa-miR-526a-5p, hsa-miR-526b-3p, hsa-miR-527, hsa-miR-539-5p, hsa-miR-541-3p, hsa-miR-542-3p, hsa-miR-544a, hsa-miR-545-3p, hsa-miR-548aa, hsa-miR-548ac, hsa-miR-548ad-3p, hsa-miR-548ae-3p, hsa-miR-548ag, hsa-miR-548ah-3p, hsa-miR-548ah-5p, hsa-miR-548ai, hsa-miR-548aj-3p, hsa-miR-548am-3p, hsa-miR-548ap-3p,
hsa-miR-548aq-3p, hsa-miR-548as-3p, hsa-miR-548at-3p, hsa-miR-548at-5p, hsa-miR-548av-5p, hsa-miR-548aw, hsa-miR-548ay-3p, hsa-miR-548ba, hsa-miR-548bb-3p, hsa-miR-548c-3p, hsa-miR-548d-3p, hsa-miR-548e-5p, hsa-miR-548g-3p, hsa-miR-548h-3p, hsa-miR-548j-3p, hsa-miR-548k, hsa-miR-548l, hsa-miR-548n, hsa-miR-548s, hsa-miR-548t-3p, hsa-miR-548u, hsa-miR-548x-3p, hsa-miR-548z, hsa-miR-550a-3p, hsa-miR-556-3p,
hsa-miR-5572, hsa-miR-5580-5p, hsa-miR-5581-5p, hsa-miR-5583-5p, hsa-miR-5586-5p, hsa-miR-5587-5p, hsa-miR-5589-3p, hsa-miR-5590-3p, hsa-miR-561-3p, hsa-miR-567, hsa-miR-5680, hsa-miR-5681a, hsa-miR-5685, hsa-miR-5688, hsa-miR-5689, hsa-miR-569, hsa-miR-5690, hsa-miR-5692a, hsa-miR-5692b, hsa-miR-5692c, hsa-miR-5694, hsa-miR-5695, hsa-miR-5697, hsa-miR-5699-3p, hsa-miR-570-3p,
hsa-miR-570-5p, hsa-miR-5700, hsa-miR-5701, hsa-miR-5703, hsa-miR-573, hsa-miR-5739, hsa-miR-574-3p, hsa-miR-574-5p, hsa-miR-575, hsa-miR-576-5p, hsa-miR-577, hsa-miR-578, hsa-miR-580-5p, hsa-miR-582-5p, hsa-miR-583, hsa-miR-586, hsa-miR-588, hsa-miR-589-3p, hsa-miR-589-5p, hsa-miR-590-3p, hsa-miR-591, hsa-miR-593-3p, hsa-miR-597-3p, hsa-miR-599, hsa-miR-603,
hsa-miR-605-5p, hsa-miR-6071, hsa-miR-6072, hsa-miR-6073, hsa-miR-6077, hsa-miR-6079, hsa-miR-608, hsa-miR-6081, hsa-miR-6086, hsa-miR-610, hsa-miR-6124, hsa-miR-6127, hsa-miR-6129, hsa-miR-6130, hsa-miR-6131, hsa-miR-6132, hsa-miR-6133, hsa-miR-6134, hsa-miR-615-3p, hsa-miR-615-5p, hsa-miR-616-5p, hsa-miR-6165, hsa-miR-619-5p, hsa-miR-621, hsa-miR-623,
hsa-miR-624-3p, hsa-miR-629-3p, hsa-miR-635, hsa-miR-639, hsa-miR-641, hsa-miR-642a-5p, hsa-miR-644a, hsa-miR-646, hsa-miR-649, hsa-miR-6499-3p, hsa-miR-650, hsa-miR-6500-3p, hsa-miR-6502-3p, hsa-miR-6503-5p, hsa-miR-6504-3p, hsa-miR-6507-5p, hsa-miR-651-3p, hsa-miR-6510-5p, hsa-miR-6511a-5p, hsa-miR-6512-5p, hsa-miR-6513-3p, hsa-miR-6515-5p, hsa-miR-6516-5p, hsa-miR-652-3p, hsa-miR-653-5p,
hsa-miR-654-5p, hsa-miR-655-3p, hsa-miR-656-5p, hsa-miR-658, hsa-miR-659-5p, hsa-miR-660-3p, hsa-miR-663a, hsa-miR-664a-3p, hsa-miR-665, hsa-miR-6715a-3p, hsa-miR-6715b-3p, hsa-miR-6719-3p, hsa-miR-6722-3p, hsa-miR-6727-3p, hsa-miR-6728-3p, hsa-miR-6729-3p, hsa-miR-6730-3p, hsa-miR-6730-5p, hsa-miR-6731-5p, hsa-miR-6732-5p, hsa-miR-6734-3p, hsa-miR-6735-5p, hsa-miR-6737-5p, hsa-miR-6738-5p, hsa-miR-6742-3p,
hsa-miR-6743-5p, hsa-miR-6744-5p, hsa-miR-6745, hsa-miR-6746-5p, hsa-miR-6747-3p, hsa-miR-6747-5p, hsa-miR-6749-3p, hsa-miR-675-5p, hsa-miR-6752-3p, hsa-miR-6752-5p, hsa-miR-6753-3p, hsa-miR-6754-3p, hsa-miR-6756-3p, hsa-miR-6756-5p, hsa-miR-6758-3p, hsa-miR-6758-5p, hsa-miR-6760-5p, hsa-miR-6761-3p, hsa-miR-6763-5p, hsa-miR-6764-5p, hsa-miR-6766-5p, hsa-miR-6768-5p, hsa-miR-6769a-5p, hsa-miR-6769b-3p, hsa-miR-6769b-5p,
hsa-miR-6770-5p, hsa-miR-6771-5p, hsa-miR-6774-5p, hsa-miR-6775-5p, hsa-miR-6776-5p, hsa-miR-6778-3p, hsa-miR-6778-5p, hsa-miR-6779-3p, hsa-miR-6780b-3p, hsa-miR-6780b-5p, hsa-miR-6782-5p, hsa-miR-6783-3p, hsa-miR-6785-3p, hsa-miR-6785-5p, hsa-miR-6786-3p, hsa-miR-6787-5p, hsa-miR-6790-5p, hsa-miR-6792-3p, hsa-miR-6794-3p, hsa-miR-6795-3p, hsa-miR-6795-5p, hsa-miR-6797-5p, hsa-miR-6800-3p, hsa-miR-6801-5p, hsa-miR-6805-5p,
hsa-miR-6806-3p, hsa-miR-6808-5p, hsa-miR-6810-5p, hsa-miR-6812-5p, hsa-miR-6816-5p, hsa-miR-6817-3p, hsa-miR-6818-3p, hsa-miR-6818-5p, hsa-miR-6819-3p, hsa-miR-6819-5p, hsa-miR-6823-5p, hsa-miR-6825-3p, hsa-miR-6825-5p, hsa-miR-6826-3p, hsa-miR-6828-3p, hsa-miR-6831-3p, hsa-miR-6831-5p, hsa-miR-6832-5p, hsa-miR-6833-3p, hsa-miR-6834-5p, hsa-miR-6835-3p, hsa-miR-6835-5p, hsa-miR-6836-5p, hsa-miR-6837-3p, hsa-miR-6837-5p,
hsa-miR-6838-3p, hsa-miR-6838-5p, hsa-miR-6839-5p, hsa-miR-6842-5p, hsa-miR-6843-3p, hsa-miR-6846-5p, hsa-miR-6847-3p, hsa-miR-6847-5p, hsa-miR-6848-3p, hsa-miR-6848-5p, hsa-miR-6849-3p, hsa-miR-6849-5p, hsa-miR-6850-5p, hsa-miR-6852-5p, hsa-miR-6855-5p, hsa-miR-6856-5p, hsa-miR-6857-3p, hsa-miR-6857-5p, hsa-miR-6858-3p, hsa-miR-6861-3p, hsa-miR-6861-5p, hsa-miR-6862-5p, hsa-miR-6867-3p, hsa-miR-6867-5p, hsa-miR-6868-3p,
hsa-miR-6869-5p, hsa-miR-6873-3p, hsa-miR-6873-5p, hsa-miR-6874-3p, hsa-miR-6875-3p, hsa-miR-6875-5p, hsa-miR-6877-3p, hsa-miR-6878-5p, hsa-miR-6879-5p, hsa-miR-6881-5p, hsa-miR-6883-3p, hsa-miR-6883-5p, hsa-miR-6884-3p, hsa-miR-6884-5p, hsa-miR-6887-3p, hsa-miR-6887-5p, hsa-miR-6890-3p, hsa-miR-6891-3p, hsa-miR-6891-5p, hsa-miR-6892-3p, hsa-miR-6893-5p, hsa-miR-6895-3p, hsa-miR-7-1-3p, hsa-miR-7-2-3p, hsa-miR-7-5p,
hsa-miR-7106-5p, hsa-miR-7107-3p, hsa-miR-711, hsa-miR-7110-3p, hsa-miR-7110-5p, hsa-miR-7150, hsa-miR-7151-3p, hsa-miR-7151-5p, hsa-miR-7153-5p, hsa-miR-7156-3p, hsa-miR-7157-5p, hsa-miR-7158-3p, hsa-miR-7158-5p, hsa-miR-7160-5p, hsa-miR-7161-5p, hsa-miR-744-3p, hsa-miR-744-5p, hsa-miR-7515, hsa-miR-760, hsa-miR-761, hsa-miR-765, hsa-miR-769-3p, hsa-miR-7843-3p, hsa-miR-7843-5p, hsa-miR-7847-3p,
hsa-miR-7849-3p, hsa-miR-7852-3p, hsa-miR-7854-3p, hsa-miR-7977, hsa-miR-8052, hsa-miR-8054, hsa-miR-8056, hsa-miR-8061, hsa-miR-8062, hsa-miR-8064, hsa-miR-8066, hsa-miR-8071, hsa-miR-8079, hsa-miR-8084, hsa-miR-8085, hsa-miR-8087, hsa-miR-8485, hsa-miR-873-5p, hsa-miR-876-3p, hsa-miR-876-5p, hsa-miR-877-3p, hsa-miR-877-5p, hsa-miR-885-5p, hsa-miR-892a, hsa-miR-9-5p,
hsa-miR-92a-1-5p, hsa-miR-92a-2-5p, hsa-miR-92a-3p, hsa-miR-92b-3p, hsa-miR-93-3p, hsa-miR-93-5p, hsa-miR-935, hsa-miR-939-3p, hsa-miR-939-5p, hsa-miR-940, hsa-miR-944, hsa-miR-95-5p, hsa-miR-9500, hsa-miR-98-5p, hsa-miR-99a-3p, hsa-miR-99a-5p, hsa-miR-99b-3p, hsa-miR-99b-5p

microRNA set: actin filament (GO:0005884)
